Relations of Homo sapiens USP50 in curated interaction databases, through Pathway Commons

USP50 interacts with ABCD3 (IntAct/BioGRID) [PMID 19615732]; ABCE1 (IntAct/BioGRID) [PMID 19615732]; ACADM (IntAct/BioGRID) [PMID 19615732]; AFG3L2 (IntAct/BioGRID) [PMID 19615732]; AKT1 (BioGRID) [PMID 34941261]; ALDH3A2 (IntAct/BioGRID) [PMID 19615732]; AMBRA1 (IntAct/BioGRID) [PMID 19615732]; BSG (IntAct/BioGRID) [PMID 19615732]; CKAP4 (IntAct/BioGRID) [PMID 19615732]; CPT1A (BioGRID) [PMID 34976224]; DYNC2H1 (IntAct/BioGRID) [PMID 19615732]; GNB2 (IntAct/BioGRID) [PMID 19615732]; HSP90AA1 (BioGRID) [PMID 20930503]; HSP90AB1 (BioGRID) [PMID 20930503]; HSPA1A (BioGRID) [PMID 20930503]; HSPA1B (BioGRID) [PMID 20930503]; HSPA7 (BioGRID) [PMID 20930503]; HSPA8 (BioGRID) [PMID 20930503]; HUWE1 (IntAct/BioGRID) [PMID 19615732]; IGF2R (IntAct/BioGRID) [PMID 19615732]; IPO5 (IntAct/BioGRID) [PMID 19615732]; LUC7L (IntAct/BioGRID) [PMID 19615732]; MTHFD1L (IntAct/BioGRID) [PMID 19615732]; NLRP3 (BioGRID) [PMID 28094437]; NUP205 (IntAct/BioGRID) [PMID 19615732].
USP50 interacts with PYCARD (BioGRID) [PMID 28094437]; SLC1A5 (IntAct/BioGRID) [PMID 19615732]; SLC25A13 (IntAct/BioGRID) [PMID 19615732]; SRPRB (IntAct/BioGRID) [PMID 19615732]; STING1 (BioGRID) [PMID 27801882]; TUBA1A (IntAct/BioGRID) [PMID 19615732]; UMPS (IntAct/BioGRID) [PMID 19615732]; XRCC6 (BioGRID) [PMID 29101126]; ZHX2 (BioGRID) [PMID 36037364].